Streptomyces viridochromogenes: curated Gene Ontology annotations
Source: UniProt-GOA
Evidence codes: IDA direct assay; ISS sequence or structural similarity

methylation (biological process, GO:0032259)
- aviRb (23S rRNA (uridine(2479)-2'-O)-methyltransferase): involved in, IDA PMID:12828631
- aviRa (23S rRNA (guanine(2535)-N(1))-methyltransferase): involved in, IDA PMID:12828631

rRNA methylation (biological process, GO:0031167)
- aviRb: involved in, IDA PMID:12828631
- aviRa: involved in, IDA PMID:12828631

response to antibiotic (biological process, GO:0046677)
- aviRb: involved in, IDA PMID:12828631
- aviRa: involved in, IDA PMID:12828631

cytoplasm (cellular component, GO:0005737)
- glnA (Glutamine synthetase): located in, ISS
- glnII (Glutamine synthetase): located in, ISS

glutamine synthetase activity (molecular function, GO:0004356)
- glnA: enables, ISS
- glnII: enables, ISS

rRNA (guanine-N1-)-methyltransferase activity (molecular function, GO:0008989)
- aviRa: enables, IDA PMID:12828631

rRNA (uridine-2'-O-ribose)-methyltransferase activity (molecular function, GO:0008650)
- aviRb: enables, IDA PMID:12828631
